Organism: Caenorhabditis elegans
Source: Alliance of Genome Resources curated wild-type expression (part 2 of 2)

Genes expressed here, continued:
- twf-2: (Nematoda Life Stage, in situ reporter) PMID:15338614
- egl-19: (Nematoda Life Stage, in situ reporter) PMID:9321386
- T12D8.9: (Nematoda Life Stage, in situ reporter) PMID:17848203
- unc-45: (Nematoda Life Stage, in situ reporter) PMID:10098931; (Nematoda Life Stage, in situ reporter) PMID:10648570
- nmad-1: (Nematoda Life Stage, in situ reporter) PMID:15338614
- epi-1: (Nematoda Life Stage, RNA in situ) PMID:12783803; (Nematoda Life Stage, immunohistochemistry) PMID:12783803
- repo-1 (Splicing factor 3A subunit 2): (Nematoda Life Stage, in situ reporter) PMID:15338614
- jph-1 (Junctophilin-1): (Nematoda Life Stage, in situ reporter) PMID:33871019
- dpy-22: (Nematoda Life Stage, in situ reporter) PMID:11997343
- eif-3.B: (Nematoda Life Stage, in situ reporter) PMID:15338614
- rbm-26: (Nematoda Life Stage, in situ reporter) PMID:15338614
- nmy-1: (Nematoda Life Stage, in situ reporter) PMID:15338614
- Y75B8A.7: (Nematoda Life Stage, in situ reporter) PMID:15338614
- nra-4 (Nicotinic receptor-associated protein 4): (Nematoda Life Stage, in situ reporter) PMID:15338614
- gei-8: (Nematoda Life Stage, in situ reporter) PMID:23484030
- sams-3: (Nematoda Life Stage, in situ reporter) PMID:15338614
- ppm-1.A: (Nematoda Life Stage, in situ reporter) PMID:15338614
- rpl-34: (Nematoda Life Stage, in situ reporter) PMID:15338614
- B0272.3: (Nematoda Life Stage, in situ reporter) PMID:15338614
- mig-6: (Nematoda Life Stage, in situ reporter) PMID:15338614; (Nematoda Life Stage, in situ reporter) PMID:20805556
- C05C10.3: (Nematoda Life Stage, in situ reporter) PMID:15338614
- dnj-12 (DNaJ domain (prokaryotic heat shock protein)): (Nematoda Life Stage, in situ reporter) PMID:15338614
- cdgs-1 (Phosphatidate cytidylyltransferase): (Nematoda Life Stage, in situ reporter) PMID:15338614
- sgcb-1: (Nematoda Life Stage, in situ reporter) PMID:16480708; (Nematoda Life Stage, in situ reporter) PMID:17848203
- smk-1: (Nematoda Life Stage, in situ reporter) PMID:15338614
- fln-2: (Nematoda Life Stage, in situ reporter) PMID:21799850
- siah-1: (Nematoda Life Stage, in situ reporter) PMID:15338614
- aldo-1: (Nematoda Life Stage, in situ reporter) PMID:15338614; (Nematoda Life Stage, in situ reporter) PMID:21611156
- smp-1: (Nematoda Life Stage, in situ reporter) PMID:11959817
- emb-9: (Nematoda Life Stage, in situ reporter) PMID:15338614
- cts-1: (Nematoda Life Stage, in situ reporter) PMID:15338614
- arg-1: (Nematoda Life Stage, in situ reporter) PMID:17369030; (Nematoda Life Stage, in situ reporter) PMID:19564624
- slc-36.1: (Nematoda Life Stage, in situ reporter) PMID:15338614
- nduf-7: (Nematoda Life Stage, in situ reporter) PMID:15338614
- str-102: (Nematoda Life Stage, in situ reporter) PMID:29293491
- vps-2: (Nematoda Life Stage, in situ reporter) PMID:15338614; (Nematoda Life Stage, in situ reporter) PMID:21611156
- unc-38: (Nematoda Life Stage, in situ reporter) PMID:21423722
- slc-5A12: (Nematoda Life Stage, in situ reporter) PMID:15338614
- cri-2: (Nematoda Life Stage, in situ reporter) PMID:17848203
- D2045.9: (Nematoda Life Stage, in situ reporter) PMID:15338614
- snf-11: (Nematoda Life Stage, immunohistochemistry) PMID:16641366; (Nematoda Life Stage, in situ reporter) PMID:16641366
- rpn-8: (Nematoda Life Stage, in situ reporter) PMID:15338614
- rps-21: (Nematoda Life Stage, in situ reporter) PMID:15338614
- ketn-1: (Nematoda Life Stage, RNA in situ) PMID:10669599; (Nematoda Life Stage, in situ reporter) PMID:15338614; 1 more
- unc-63: (Nematoda Life Stage, in situ reporter) PMID:15338614; (Nematoda Life Stage, in situ reporter) PMID:21423722
- unc-78: (Nematoda Life Stage, in situ reporter) PMID:15338614
- nduf-9: (Nematoda Life Stage, in situ reporter) PMID:15338614
- zig-6 (Zwei Ig domain protein zig-6): (Nematoda Life Stage, in situ reporter) PMID:17848203
- rib-1: (adult Ce, in situ reporter) PMID:28068429
- isp-1: (Nematoda Life Stage, in situ reporter) PMID:15338614
- unc-9: (Nematoda Life Stage, in situ reporter) PMID:16434400; (Nematoda Life Stage, in situ reporter) PMID:17658257
- cup-5 (Polycystin cation channel PKD1/PKD2 domain-containing protein): (Nematoda Life Stage, in situ reporter) PMID:15338614
- swan-2: (Nematoda Life Stage, in situ reporter) PMID:15338614
- C46H11.6 (PDZ domain-containing protein): (Nematoda Life Stage, in situ reporter) PMID:17134856
- C10G8.8: (Nematoda Life Stage, in situ reporter) PMID:15338614
- mtm-6: (Nematoda Life Stage, in situ reporter) PMID:25479419
- ZC506.1: (Nematoda Life Stage, in situ reporter) PMID:15338614
- dhs-5: (Nematoda Life Stage, in situ reporter) PMID:16480708
- unc-54: (Nematoda Life Stage, immunohistochemistry) PMID:11997343
- har-1: (Nematoda Life Stage, in situ reporter) PMID:15338614
- ari-1.1: (Nematoda Life Stage, in situ reporter) PMID:16457801
- acl-8: (Nematoda Life Stage, in situ reporter) PMID:15338614
- ttc-7: (Nematoda Life Stage, in situ reporter) PMID:15338614
- kap-1: (Nematoda Life Stage, in situ reporter) PMID:15338614
- hpo-29: (Nematoda Life Stage, in situ reporter) PMID:15338614
- F53B1.2: (Nematoda Life Stage, in situ reporter) PMID:15338614
- cul-3 (Cullin family profile domain-containing protein;Cullin neddylation domain-containing protein;Cullin-3): (Nematoda Life Stage, in situ reporter) PMID:15338614
- atn-1: (Nematoda Life Stage, in situ reporter) PMID:15338614
- gar-3: (Nematoda Life Stage, in situ reporter) PMID:17287516
- tsg-101: (Nematoda Life Stage, in situ reporter) PMID:15338614
- ppk-3: (Nematoda Life Stage, in situ reporter) PMID:17612406; (Nematoda Life Stage, in situ reporter) PMID:15338614
- bicd-1: (Nematoda Life Stage, in situ reporter) PMID:24098140
- Y47G6A.7: (Nematoda Life Stage, in situ reporter) PMID:15338614
- C13F10.7: (Nematoda Life Stage, in situ reporter) PMID:15338614
- F40F9.10: (Nematoda Life Stage, in situ reporter) PMID:15338614
- yop-1: (Nematoda Life Stage, in situ reporter) PMID:21611156; (Nematoda Life Stage, in situ reporter) PMID:15338614
- vps-52: (Nematoda Life Stage, in situ reporter) PMID:15338614
- R13H4.5: (Nematoda Life Stage, in situ reporter) PMID:11997343
- sym-4: (Nematoda Life Stage, in situ reporter) PMID:15338614
- srg-31: (Nematoda Life Stage, in situ reporter) PMID:29293491
- adss-1: (Nematoda Life Stage, in situ reporter) PMID:15338614
- yju-2: (Nematoda Life Stage, in situ reporter) PMID:15338614
- dpf-2 (Dipeptidyl peptidase family member 2): (Nematoda Life Stage, in situ reporter) PMID:15338614
- kdin-1: (Nematoda Life Stage, in situ reporter) PMID:15338614
- srab-5: (Nematoda Life Stage, in situ reporter) PMID:15338614
- ppk-2: (Nematoda Life Stage, in situ reporter) PMID:15338614
- tli-1: (Nematoda Life Stage, in situ reporter) PMID:15338614
- kcnl-1: (Nematoda Life Stage, expression assay) PMID:33536214
- ceh-18: (Nematoda Life Stage, in situ reporter) PMID:17244357
- myo-3: (Nematoda Life Stage, immunohistochemistry) PMID:3320053
- stau-1: (Nematoda Life Stage, in situ reporter) PMID:15338614
- myrf-1: (Nematoda Life Stage, in situ reporter) PMID:15338614
- eif-3.H: (Nematoda Life Stage, in situ reporter) PMID:15338614
- R09A8.5 (Protein TEX261): (Nematoda Life Stage, in situ reporter) PMID:11997343
- srbc-58: (Nematoda Life Stage, in situ reporter) PMID:15338614
- snr-5: (Nematoda Life Stage, in situ reporter) PMID:15338614
- fbp-1: (Nematoda Life Stage, in situ reporter) PMID:15338614
- F38A1.8 (SRP54-type proteins GTP-binding domain-containing protein): (Nematoda Life Stage, in situ reporter) PMID:15338614
- rpl-28: (Nematoda Life Stage, in situ reporter) PMID:15338614
- rbm-28: (Nematoda Life Stage, in situ reporter) PMID:15338614
- eif-2gamma: (Nematoda Life Stage, in situ reporter) PMID:15338614
- hsp-70 (Heat shock protein 70): (Nematoda Life Stage, in situ reporter) PMID:15338614
- him-17: (Nematoda Life Stage, in situ reporter) PMID:15338614
- ost-1: (Nematoda Life Stage, in situ reporter) PMID:15338614
- copb-1 (Coatomer subunit beta): (Nematoda Life Stage, in situ reporter) PMID:15338614
- hlh-8 (Twist-related protein): (Nematoda Life Stage, immunohistochemistry) PMID:9716413; (Nematoda Life Stage, in situ reporter) PMID:9716413
- rps-27: (Nematoda Life Stage, in situ reporter) PMID:15338614
- col-99: (larva Ce, in situ reporter) PMID:29550247
- pha-4: (Nematoda Life Stage, in situ reporter) PMID:18587405
- cdc-73: (Nematoda Life Stage, in situ reporter) PMID:15338614
- rpn-5: (Nematoda Life Stage, in situ reporter) PMID:15338614
- dcap-1: (Nematoda Life Stage, in situ reporter) PMID:15338614
- dlat-1: (Nematoda Life Stage, in situ reporter) PMID:15338614
- cal-4: (Nematoda Life Stage, in situ reporter) PMID:15338614
- mec-6: (Nematoda Life Stage, in situ reporter) PMID:12478294
- deg-1: (Nematoda Life Stage, in situ reporter) PMID:8994058
- prmt-1: (Nematoda Life Stage, in situ reporter) PMID:15338614
- hmg-1.2: (Nematoda Life Stage, in situ reporter) PMID:15338614
- dgk-4: (Nematoda Life Stage, in situ reporter) PMID:15338614
- tmie-1: (Nematoda Life Stage, in situ reporter) PMID:21611156; (Nematoda Life Stage, in situ reporter) PMID:15338614
- rab-6.2 (Ras-related protein rab-6.2): (Nematoda Life Stage, in situ reporter) PMID:15338614
- E02D9.1: (Nematoda Life Stage, in situ reporter) PMID:15338614
- unc-23: (Nematoda Life Stage, in situ reporter) PMID:25053410
- tap-1: (Nematoda Life Stage, in situ reporter) PMID:15338614
- num-1: (Nematoda Life Stage, in situ reporter) PMID:11134024
- vtip-1: (Nematoda Life Stage, in situ reporter) PMID:15338614
- F08D12.7: (Nematoda Life Stage, in situ reporter) PMID:16480708
- gsnl-1: (Nematoda Life Stage, in situ reporter) PMID:15338614
- unc-50: (Nematoda Life Stage, in situ reporter) PMID:17853888
- mrp-5: (Nematoda Life Stage, in situ reporter) PMID:11997343
- dis-3: (Nematoda Life Stage, in situ reporter) PMID:15338614
- nmt-1: (Nematoda Life Stage, in situ reporter) PMID:15338614
- hsp-16.1: (Nematoda Life Stage, in situ reporter) PMID:1550963
- cfim-2: (Nematoda Life Stage, in situ reporter) PMID:15338614
- nas-32: (Nematoda Life Stage, in situ reporter) PMID:20109220
- pept-2: (Nematoda Life Stage, in situ reporter) PMID:12939266
- unc-120: (Nematoda Life Stage, in situ reporter) PMID:15338614
- F35G2.1: (Nematoda Life Stage, in situ reporter) PMID:15338614
- srab-7: (Nematoda Life Stage, in situ reporter) PMID:29293491
- sir-2.2: (Nematoda Life Stage, in situ reporter) PMID:15338614
- acl-4: (Nematoda Life Stage, in situ reporter) PMID:15338614
- ubc-20: (Nematoda Life Stage, in situ reporter) PMID:15338614
- mccc-1: (Nematoda Life Stage, in situ reporter) PMID:15338614
- T22C1.6: (Nematoda Life Stage, in situ reporter) PMID:15338614; (Nematoda Life Stage, in situ reporter) PMID:21611156
- hlh-11: (Nematoda Life Stage, in situ reporter) PMID:19855932
- dpy-23 (AP-2 complex subunit mu): (Nematoda Life Stage, in situ reporter) PMID:18160346
- cpna-2: (Nematoda Life Stage, in situ reporter) PMID:15338614
- lim-9: (Nematoda Life Stage, in situ reporter) PMID:17761533
- tars-1 (Threonine--tRNA ligase, cytoplasmic;threonine--tRNA ligase): (Nematoda Life Stage, in situ reporter) PMID:15338614
- clh-3: (Nematoda Life Stage, in situ reporter) PMID:11078724
- fat-2: (Nematoda Life Stage, in situ reporter) PMID:15338614
- rpl-11.2: (Nematoda Life Stage, in situ reporter) PMID:15338614
- nhr-18: (Nematoda Life Stage, in situ reporter) PMID:17244357
- unc-96: (Nematoda Life Stage, immunohistochemistry) PMID:16790495; (Nematoda Life Stage, in situ reporter) PMID:16790495
- eif-2Bepsilon (Translation initiation factor eIF2B subunit epsilon): (Nematoda Life Stage, in situ reporter) PMID:15338614
- fkb-6 (peptidylprolyl isomerase): (Nematoda Life Stage, in situ reporter) PMID:15338614
- unc-6: (Nematoda Life Stage, in situ reporter) PMID:15338614
- erfa-3: (Nematoda Life Stage, in situ reporter) PMID:15338614
- mps-2: (Nematoda Life Stage, in situ reporter) PMID:15799965
- Y69A2AR.18: (Nematoda Life Stage, in situ reporter) PMID:15338614
- mtch-1: (Nematoda Life Stage, in situ reporter) PMID:15338614
- cah-4: (Nematoda Life Stage, in situ reporter) PMID:19648295
- dhhc-10: (Nematoda Life Stage, in situ reporter) PMID:17244357
- lin-52: (Nematoda Life Stage, in situ reporter) PMID:18284693
- tag-18: (Nematoda Life Stage, in situ reporter) PMID:15338614
- asm-1: (Nematoda Life Stage, in situ reporter) PMID:15338614
- unc-57: (Nematoda Life Stage, in situ reporter) PMID:15338614
- spp-10: (Nematoda Life Stage, in situ reporter) PMID:15338614
- hmgr-1: (Nematoda Life Stage, in situ reporter) PMID:24918786
- sax-3: (Nematoda Life Stage, in situ reporter) PMID:15338614
- tceb-3: (Nematoda Life Stage, in situ reporter) PMID:15338614
- hmbx-1: (Nematoda Life Stage, in situ reporter) PMID:17244357
- uaf-2: (Nematoda Life Stage, in situ reporter) PMID:15338614
- sorb-1: (Nematoda Life Stage, in situ reporter) PMID:28978740
- let-756 (Protein let-756): (Nematoda Life Stage, in situ reporter) PMID:15338614
- Y53C12B.1 (U3 small nucleolar RNA-associated protein 13 C-terminal domain-containing protein): (Nematoda Life Stage, in situ reporter) PMID:15338614
- R12E2.13: (Nematoda Life Stage, in situ reporter) PMID:15338614
- C08B6.8: (Nematoda Life Stage, in situ reporter) PMID:15338614
- srt-20: (Nematoda Life Stage, in situ reporter) PMID:15338614
- F13B12.1: (Nematoda Life Stage, in situ reporter) PMID:21611156
- nud-2: (Nematoda Life Stage, in situ reporter) PMID:11997343
- dre-1: (Nematoda Life Stage, in situ reporter) PMID:15338614; (Nematoda Life Stage, in situ reporter) PMID:17336909
- sft-4: (Nematoda Life Stage, in situ reporter) PMID:15338614
- ceh-88: (Nematoda Life Stage, in situ reporter) PMID:15338614
- nhx-8: (Nematoda Life Stage, in situ reporter) PMID:15338614
- R12E2.7: (Nematoda Life Stage, in situ reporter) PMID:11997343
- syx-5: (Nematoda Life Stage, in situ reporter) PMID:15338614
- lmbr-1: (Nematoda Life Stage, in situ reporter) PMID:15338614
- rnf-145: (Nematoda Life Stage, in situ reporter) PMID:15338614
- rpl-10L (Large ribosomal subunit protein uL16): (Nematoda Life Stage, in situ reporter) PMID:15338614
- daf-41: (Nematoda Life Stage, in situ reporter) PMID:21611156
- rplp-0: (Nematoda Life Stage, in situ reporter) PMID:15338614
- sec-5: (Nematoda Life Stage, in situ reporter) PMID:15338614
- far-6: (Nematoda Life Stage, in situ reporter) PMID:15338614
- ndk-1: (Nematoda Life Stage, in situ reporter) PMID:15338614
- T10B11.6: (Nematoda Life Stage, in situ reporter) PMID:21611156; (Nematoda Life Stage, in situ reporter) PMID:15338614
- C29F5.1: (Nematoda Life Stage, in situ reporter) PMID:19543383; (Nematoda Life Stage, in situ reporter) PMID:21611156
- syf-3: (Nematoda Life Stage, in situ reporter) PMID:15338614
- C11D2.4: (Nematoda Life Stage, in situ reporter) PMID:15338614
- cpn-3: (Nematoda Life Stage, in situ reporter) PMID:17848203
- pat-6: (Nematoda Life Stage, immunohistochemistry) PMID:12781130
- xbx-6: (Nematoda Life Stage, in situ reporter) PMID:15338614
- aagr-3: (Nematoda Life Stage, in situ reporter) PMID:15338614
- cwn-1: (Nematoda Life Stage, RNA in situ) PMID:21653614; (Nematoda Life Stage, in situ reporter) PMID:19154732
- acr-8: (Nematoda Life Stage, in situ reporter) PMID:15917232
- R04F11.5 (Mitochondrial import inner membrane translocase subunit Tim29): (Nematoda Life Stage, in situ reporter) PMID:15338614; (Nematoda Life Stage, in situ reporter) PMID:21611156
- C18F10.7: (Nematoda Life Stage, in situ reporter) PMID:15338614
- unc-87: (Nematoda Life Stage, immunohistochemistry) PMID:7929573; (Nematoda Life Stage, in situ reporter) PMID:25717181
- sta-1: (Nematoda Life Stage, in situ reporter) PMID:15338614
- F08G12.1: (Nematoda Life Stage, in situ reporter) PMID:15338614
- pas-4: (Nematoda Life Stage, in situ reporter) PMID:15338614
- ceh-24: (Nematoda Life Stage, in situ reporter) PMID:9425137
- rsbp-1: (Nematoda Life Stage, in situ reporter) PMID:21611156; (Nematoda Life Stage, in situ reporter) PMID:19923320
- C30F12.2: (Nematoda Life Stage, in situ reporter) PMID:15338614
- tomm-40: (Nematoda Life Stage, in situ reporter) PMID:15338614
- exp-1: (Nematoda Life Stage, in situ reporter) PMID:14555952
- eif-3.E: (Nematoda Life Stage, in situ reporter) PMID:15338614
- ntfc-1 (Cytosolic purine 5'-nucleotidase): (Nematoda Life Stage, in situ reporter) PMID:15338614
- eif-1.A: (Nematoda Life Stage, in situ reporter) PMID:15338614
- dsc-1: (Nematoda Life Stage, in situ reporter) PMID:16236771
- dhhc-4: (Nematoda Life Stage, in situ reporter) PMID:15338614
- tmed-10: (Nematoda Life Stage, in situ reporter) PMID:15338614

Structure: anal depressor muscle
a single, H-shaped cell which lies just above the anus and connects the roof of the anal canal to the dorsal bodywall; its contractions act to increase the size of the anal opening by lifting the roof of the rectum and hence facilitate expulsion of intestinal contents.
Identifier: WBbt:0004292
Parent terms: is a enteric muscle
